# Povidone-iodine

Organism: Homo sapiens
Source: DSigDB
Evidence: text mining of abstracts

Genes named with it (1):
- EGF (epidermal growth factor): PMID 23861704, 24228089, 25097397, 25097397, 25097397
